Organism: Homo sapiens
Source: DrugCentral

Targets (28):
- ADRA1A (adrenoceptor alpha 1A): pKi 7.26; gpcr
- ADRA1D (adrenoceptor alpha 1D): pKi 6.91; gpcr
- ADRA2A (adrenoceptor alpha 2A): pKi 6.561; gpcr
- ADRA2B (adrenoceptor alpha 2B): pKi 7; gpcr
- ADRA2C (adrenoceptor alpha 2C): pKi 7.523; gpcr
- AOX1 (aldehyde oxidase 1): pIC50 6.071; enzyme
- CHRM1 (cholinergic receptor muscarinic 1): pKi 7.398; gpcr
- CHRM2 (cholinergic receptor muscarinic 2): pKi 6.959; gpcr
- CHRM3 (cholinergic receptor muscarinic 3): pKi 7.301; gpcr
- CHRM4 (cholinergic receptor muscarinic 4): pKi 7.076; gpcr
- CHRM5 (cholinergic receptor muscarinic 5): pKi 7.013; gpcr
- CYP2C19 (cytochrome P450 family 2 subfamily C member 19): pIC50 5.523; enzyme
- CYP2D6 (cytochrome P450 family 2 subfamily D member 6 (gene/pseudogene)): pKm 6.225; enzyme
- DRD1 (dopamine receptor D1): pKi 6.57; gpcr
- DRD2 (dopamine receptor D2): pKi 5.59; gpcr
- DRD3 (dopamine receptor D3): pKi 7.215; gpcr
- HRH1 (histamine receptor H1): pKd 8.033; gpcr
- HRH2 (histamine receptor H2): pKi 5.639; gpcr
- HTR1A (5-hydroxytryptamine receptor 1A): pKi 6.509; gpcr
- HTR2A (5-hydroxytryptamine receptor 2A): pKi 7.356; gpcr
- HTR2B (5-hydroxytryptamine receptor 2B): pKi 7.066; gpcr
- HTR2C (5-hydroxytryptamine receptor 2C): pKi 8; gpcr
- HTR6 (5-hydroxytryptamine receptor 6): pKi 6.67; gpcr
- KCNJ10 (potassium inwardly rectifying channel subfamily J member 10): blocker; pIC50 4.796; ion channel
- RET (ret proto-oncogene): pIC50 5.82; kinase
- SLC6A2 (solute carrier family 6 member 2): inhibitor; mechanism of action; pKd 8.36; transporter
- SLC6A3 (solute carrier family 6 member 3): pKi 5.921; transporter
- SLC6A4 (solute carrier family 6 member 4): inhibitor; mechanism of action; pKi 7.34; transporter

Compound: nortriptyline
